doxorubicin metabolic process (GO:0044598)
Homo sapiens, miEAA, GO Annotations indirect mature

microRNAs (183):
hsa-let-7b-5p, hsa-let-7d-5p, hsa-miR-1-3p, hsa-miR-106a-5p, hsa-miR-106b-5p, hsa-miR-1200, hsa-miR-1207-5p, hsa-miR-1224-3p, hsa-miR-1226-3p, hsa-miR-1244, hsa-miR-1246, hsa-miR-128-3p, hsa-miR-1285-3p, hsa-miR-1286, hsa-miR-129-5p, hsa-miR-1290, hsa-miR-1304-3p, hsa-miR-130b-5p, hsa-miR-1321, hsa-miR-134-5p, hsa-miR-135a-3p, hsa-miR-142-3p, hsa-miR-143-3p, hsa-miR-145-5p, hsa-miR-1468-5p,
hsa-miR-155-5p, hsa-miR-15a-5p, hsa-miR-15b-5p, hsa-miR-16-5p, hsa-miR-17-5p, hsa-miR-186-5p, hsa-miR-1910-3p, hsa-miR-193b-3p, hsa-miR-195-5p, hsa-miR-196a-3p, hsa-miR-20a-5p, hsa-miR-20b-5p, hsa-miR-212-5p, hsa-miR-216a-3p, hsa-miR-216a-5p, hsa-miR-2467-3p, hsa-miR-3065-5p, hsa-miR-30a-3p, hsa-miR-30d-3p, hsa-miR-30e-3p, hsa-miR-3118, hsa-miR-3120-5p, hsa-miR-3123, hsa-miR-3133, hsa-miR-3136-5p,
hsa-miR-3162-5p, hsa-miR-3164, hsa-miR-3167, hsa-miR-3179, hsa-miR-3185, hsa-miR-3187-5p, hsa-miR-3199, hsa-miR-325, hsa-miR-335-3p, hsa-miR-342-5p, hsa-miR-345-5p, hsa-miR-34a-5p, hsa-miR-34b-3p, hsa-miR-3609, hsa-miR-3611, hsa-miR-3612, hsa-miR-3614-5p, hsa-miR-365a-5p, hsa-miR-365b-5p, hsa-miR-3664-5p, hsa-miR-3672, hsa-miR-3680-3p, hsa-miR-3681-3p, hsa-miR-3688-5p, hsa-miR-3919,
hsa-miR-3940-3p, hsa-miR-424-5p, hsa-miR-4269, hsa-miR-4270, hsa-miR-4324, hsa-miR-4433a-3p, hsa-miR-4438, hsa-miR-4439, hsa-miR-4441, hsa-miR-4474-3p, hsa-miR-450b-5p, hsa-miR-4511, hsa-miR-4513, hsa-miR-452-5p, hsa-miR-4522, hsa-miR-4676-3p, hsa-miR-4694-3p, hsa-miR-4695-5p, hsa-miR-4708-3p, hsa-miR-4708-5p, hsa-miR-4736, hsa-miR-4739, hsa-miR-4753-3p, hsa-miR-4756-5p, hsa-miR-4757-5p,
hsa-miR-4763-3p, hsa-miR-4768-5p, hsa-miR-4770, hsa-miR-4772-3p, hsa-miR-4796-3p, hsa-miR-497-5p, hsa-miR-507, hsa-miR-5189-5p, hsa-miR-518a-5p, hsa-miR-519d-3p, hsa-miR-520g-3p, hsa-miR-520h, hsa-miR-526b-3p, hsa-miR-527, hsa-miR-544b, hsa-miR-548ah-5p, hsa-miR-548ao-5p, hsa-miR-548aw, hsa-miR-548ax, hsa-miR-557, hsa-miR-5585-3p, hsa-miR-5585-5p, hsa-miR-6088, hsa-miR-612, hsa-miR-615-5p,
hsa-miR-628-3p, hsa-miR-648, hsa-miR-650, hsa-miR-6500-3p, hsa-miR-6510-3p, hsa-miR-6511a-5p, hsa-miR-660-3p, hsa-miR-661, hsa-miR-6715b-5p, hsa-miR-6736-3p, hsa-miR-6744-3p, hsa-miR-6753-5p, hsa-miR-6754-5p, hsa-miR-6760-5p, hsa-miR-6787-3p, hsa-miR-6791-3p, hsa-miR-6804-3p, hsa-miR-6808-3p, hsa-miR-6809-3p, hsa-miR-6813-3p, hsa-miR-6820-3p, hsa-miR-6829-3p, hsa-miR-6832-3p, hsa-miR-6833-3p, hsa-miR-6838-5p,
hsa-miR-6849-3p, hsa-miR-6855-3p, hsa-miR-6857-3p, hsa-miR-6860, hsa-miR-6861-3p, hsa-miR-6864-3p, hsa-miR-6864-5p, hsa-miR-6869-5p, hsa-miR-6878-3p, hsa-miR-6878-5p, hsa-miR-6888-3p, hsa-miR-6890-3p, hsa-miR-6890-5p, hsa-miR-7-5p, hsa-miR-7108-5p, hsa-miR-7113-5p, hsa-miR-7150, hsa-miR-7151-3p, hsa-miR-7515, hsa-miR-758-3p, hsa-miR-7704, hsa-miR-8052, hsa-miR-8055, hsa-miR-873-3p, hsa-miR-876-5p,
hsa-miR-891a-3p, hsa-miR-892c-3p, hsa-miR-9-5p, hsa-miR-922, hsa-miR-93-5p, hsa-miR-939-3p, hsa-miR-943, hsa-miR-98-5p
